Organism: Caenorhabditis elegans
Source: Gene Ontology annotations
Aspect: biological process
Evidence codes: IBA biological aspect of ancestor; IEA electronic annotation

Genes annotated directly (2):
- slc-28.2 (Sodium/nucleoside cotransporter): involved in, IEA; IBA
- slc-28.1 (Concentrative nucleoside transporter C-terminal domain-containing protein;Sodium/nucleoside cotransporter): involved in, IEA; IBA

Genes annotated directly: involved in, IEA (7):
ent-3, ent-2, ent-1, ent-5, ent-4, ent-6, ent-7

GO term: nucleoside transmembrane transport
The directed movement of nucleoside across a membrane.
Identifier: GO:1901642
Synonyms: nucleoside membrane transport
Parent terms: is a nucleoside transport; is a transmembrane transport
Child terms with annotated genes: purine nucleoside transmembrane transport (2)
